Phenotype: chemical compound accumulation: increased (2-amino-4-hydroxypteridine)
Species: Saccharomyces cerevisiae S288C
Database: Saccharomyces Genome Database phenotype annotations
Parent terms: is a chemical compound accumulation: increased

Genes whose perturbation gives this phenotype (1):
- RIB7 (2,5-diamino-6-(ribosylamino)-4(3H)-pyrimidinone 5'-phosphate reductase): unspecified, classical genetics, The pyrimidine intermediate is labile. To identify the accumulated intermediate, it was condensed wi PMID:11947306
